Organism: Saccharomyces cerevisiae S288C
Source: Alliance of Genome Resources disease annotations
Evidence codes: IEA electronic annotation

Associated genes (1):
- YGK3 (serine/threonine protein kinase YGK3): implicated via orthology, IEA based on CDKL5 (Hsa)

Disease: Rett syndrome
A pervasive developmental disease that is characterized by normal early growth and development followed by a slowing of development, loss of purposeful use of the hands, distinctive hand movements, slowed brain and head growth, problems with walking, seizures, and intellectual disability.
Identifier: DOID:1206
Synonyms: autism, dementia, ataxia, and loss of purposeful hand use; autism, dementia, ataxia, loss of purposeful hand use syndrome; cerebroatrophic hyperammonemia; cerebroatrophic hyperammonemias; Rett's disorder; Rett's syndrome
Parent terms: is a pervasive developmental disorder; is a syndrome; is a X-Linked Intellectual Developmental Disorders
Child terms with annotated genes: developmental and epileptic encephalopathy 2 (1)
